# pectoral fin nerve

Organism: Danio rerio
Source: FishEnrichr library Phenotype GeneRIF Predicted zscore
Set type: genes predicted for the term from their co-expression with genes already linked to it

Genes (98):
jam3b, hoxb4a, meis3, greb1, smyd1b, lama1, gbx2, fzd7a, dlx1a, bmp5, cldn5a, gja2, tfap2a, myf5, neurog1, unc45b, gli1, cdh2, serpinh1b, slit3, lamb1a, chrnd, meox1, pax3b, pdgfra,
lfng, nkx6-2, nrarpb, zeb1b, dag1, dla, hoxd4a, fzd2, tnnt3a, lmx1ba, pou3f2b, col4a6, cemip2, frem3, nr2f1a, fras1, hoxc9a, sema3aa, cdkn1ca, prdm12b, ascl1b, ewsr1a, dlx2a, olig4, nkx6-1,
top2b, sec31a, notch3, cxcl12b, epha4a, hoxb1a, her8a, mdka, fbn3, wnt5b, smo, zbtb16a, col18a1a, igf2bp1, isl2a, hapln1a, flot2a, ccndx, sox9a, evx2, lrp5, gli2a, plod1a, nes, smyhc1,
efemp2a, dbx1b, col1a2, znf503, cyp26c1, yap1, dld, sox21a, hoxb8a, gsk3ba, meis1b, prtgb, tnnt2c, cav3, myh10, boc, frem1b, gli2b, ptch2, cdon, col4a5, pcdh18b, fgfr2
